Organism: Saccharomyces cerevisiae S288C
Source: Saccharomyces Genome Database phenotype annotations

Genes whose perturbation gives this phenotype (5):
- ERG3 (C-5 sterol desaturase): null, homozygous diploid PMID:18156287; null, classical genetics, negligible levels of ergosterol in the null mutant; however, cells still grow normally PMID:39094860
- ERG6 (sterol 24-C-methyltransferase): null, classical genetics PMID:2677674; unspecified, classical genetics PMID:6363386
- HEM1 (5-aminolevulinate synthase): unspecified, classical genetics, squalene (80%) and lanosterol (15%) replace ergosterol (~75% in wildtype cells) as the major sterols PMID:323256; unspecified, classical genetics, media supplemented with Tween 80 PMID:4596057
- HEM2 (porphobilinogen synthase HEM2): unspecified, classical genetics, media supplemented with Tween 80 PMID:4596057
- HEM3 (hydroxymethylbilane synthase): unspecified, classical genetics, media supplemented with Tween 80 PMID:4596057; unspecified, classical genetics, media supplemented with Tween 80 PMID:4559817

Phenotype: chemical compound accumulation: absent (ergosterol)
Parent terms: is a chemical compound accumulation: absent
